# PMC6857727-Table 5.xlsx-RG Shared Down-Downregulated Genes Shared By RG At Both 6 And 24H

Organism: Homo sapiens
Source: Enrichr library Rummagene signatures
Set type: gene sets mined from supplementary tables of open-access papers
Resource: https://rummagene.com/

Labelled down (32):
WNT16, PLCE1, RNASE6, ADGRG2, IQSEC3, PRSS1, SYT16, CD163, MS4A6A, OXGR1, LRRC10B, EPHA4, ITGB7, FGF1, LSP1, PRSS3P2, HMGCS2, LGI2, PRSS2, SLC37A2, CSF1R, PRSS3, CD180, ELFN2, ADORA3,
PDE10A, PCK1, ARRDC4, MS4A6E, SERTM1, SYNDIG1L, SLC6A4

Study: PMC6857727
